ZNF268 (zinc finger protein 268)
Homo sapiens, ChEA3 tissue library, ovary

Content: genes co-expressed with the factor in samples of this tissue

Co-expressed genes (300):
ZNF451, CLN5, BLOC1S6, SMAD2, ZNF426, STK33, CTD-2245F17.3, ZSCAN30, ZNF606, YIPF4, ADAMTSL3, MRPL42, ZNF506, ZNF26, RPAP2, ZNF765, H1-2, KIAA1328, NOPCHAP1, FAM228B, SLC35A3, OPHN1, ZYG11B, AGO3, ZNF66,
ZNF140, ARMC10, ZNF708, CCDC125, TAOK1, ZNF681, HOOK3, PPIP5K2, ASB3, ZNF100, ZNF585B, H3C2, AL596220.1, ABRAXAS1, FRK, PPEF2, RP1-223H12.5, CAND1, ZNF626, BMPR1A, KANSL1L, TMEM106B, CCDC122, NECTIN4-AS1, UBXN2A,
CYB5R5, AC073072.1, MIPOL1, MAB21L3, THUMPD1, PCDHA4, ZNF616, ZNF562, STAG2, MOB1A, GNAI3, IGHVII-30-43, AL691477.1, MYLK3, TOR1AIP2, FAM221A, ZBTB8A, RP11-814E24.1, PLCG2, ZFYVE16, H2BC13, LSAMP, SYAP1, DDHD1, ZNF37BP,
H2BC4, AC093826.1, PUS7L, H2AC14, AC007347.1, ZNF844, NUPR1, RESF1, DPPA4, TBC1D8B, ZMYM6, H2BC26, RICTOR, ZNF43, AC073657.1, ASTN2, GTPBP10, H2BC14, WDPCP, NEGR1, APPL1, SKINT1L, FGD4, NRSN1, GPALPP1,
ZBTB41, H3C3, GK5, HNRNPA1P54, GMFB, ZNF84, MTRFR, SUGT1, AC007326.1, L2HGDH, AC092933.4, TIGD1, PDE12, CYB5R4, GATAD1, PLLP, CCDC169, CTB-159G17.3, DNAJC10, HERC4, ACTR3BP2, ATP9B, CFAP69, ZNF252P, TOGARAM2,
HAPSTR1, FSIP2, KLRD1, SOD2, SAG, H2BC5, MORC4, RUFY2, CFAP97, ZNF493, SPAST, GOLM2, ZNF813, ZNF124, ZNF440, ZNF528, TCAF2, ZNF160, ODF2L, ALG10B, ANAPC16, ZNF445, LRRC57, ZFX, MGA,
AC144838.2, ZNF701, AC131263.1, SLC35E3, ZNF627, USP15, PTAR1, REXO1L1P, HELB, CREB1, ZNF816, SCAI, CDKL5, CHP2, ZNF250, FBXL4, IFT81, H2AC4, MAP3K2, ZNF471, FAM241A, AC009977.1, TMEM45A, ZNF808, CARF,
SFT2D2, DOCK7, ZNF730, ACADSB, H2BC17, MORC3, GNRHR2, H2BC3, ARHGAP12, SCAF11, FAM204A, ZNF525, AC004824.1, AC004824.2, TMEM192, SENP7, ZNF322, ZNF397, H1-4, RP11-484L7.2, H2BC8, ZNF549, AL132640.1, PPP1R26P3, RP11-124L9.2,
SP3, LYRM7, ZNF546, ZNF737, H2BC11, OR2N1P, RP11-59E19.3, PEX26, TMED2, GALNT1, LIN7C, FNIP1, UBR2, ZNF121, DNM1L, AC090154.1, CREBRF, AF196972.3, ZNF254, H1-3, PCSK5, XIAP, RASEF, HLA-DQA1, CCT6B,
ZNF441, ZNF649, SLC30A6, MCM9, ZNF468, ZC3H11D, DPY19L4, CT476828.21, CT476828.5, RO60, NDUFS1, MTCYBP15, TCP11L2, NDUFV3, RIF1, AL354828.2, H2AC8, MTCO1P49, NCKAP1, ZBTB25, EFCAB11, ZNF382, IGHVII-20-3, ZNF28, C12orf76,
SLC35A5, R3HDM2P1, INTU, MAN1A2, OSBPL8, ZNF253, SGK3, ZDHHC2, METTL2B, ATM, SBF2, B4GALNT2, H3C1, PPM1A, MTND2P7, NOL9, TIA1, HBP1, MTND2P20, SPTLC3, ZBTB44, EPB41L4A, SYT15, SLC33A1, RLF,
AP4S1, ZNF283, MTND5P17, DDX6, CFAP92, CPNE3, DUSP19, ZNF678, EPC1, ZNF829, ZKSCAN3, PLEKHA3, PHC3, XPO1, ZNF257, ZNF623, H4C11, ZDHHC20, C4orf36, MAP9, VSTM4, H4C4, DDX60L, PABPC1P12, ZNF605
